Organism: Homo sapiens
Source: Harmonizome dataset CTD Gene-Chemical Interactions
Set type: chemical
Association: gene-chemical associations by manual literature curation
Measurement: association by literature curation

Genes (45):
ACTA2 AGT APOE BAX CASP3 CASP7 CASP9 CAT CD38 CDKN1A CYP2E1 FANCD2 GCLC GSR HIF1A HSPA5 HTRA2 IL6 IREB2 LDLR LEP LEPR MAPK1 MAPK3 MMP2
MMP9 NFE2L2 NFKB1 NOS1 NOS2 NOS3 PECAM1 PON1 PRKAA2 PRKG1 RELA RHOA SOD1 SOD2 TFRC TGFB1 TNF TP53 TRAF3 UCP2

Gene set: tempol
Link: http://ctdbase.org/detail.go?type=chem&acc=C001803
